Phenotype: Absent proximal finger flexion creases
Species: Homo sapiens
Database: Human Phenotype Ontology gene annotations
Description: Absence of the proximal interphalangeal flexion creases of the fingers.
Identifier: HP:0006077
Parent terms: is a Absent phalangeal crease

Genes with this phenotype in their diseases (3):
- MET (MET proto-oncogene, receptor tyrosine kinase): arthrogryposis, distal, IIa 11 (OMIM:620019, 10/11)
- TBX15 (T-box transcription factor 15): pelviscapular dysplasia (OMIM:260660)
- NOG (noggin): multiple synostoses syndrome 1 (OMIM:186500, 2/5)
